GO term: post-spliceosomal complex
Species: Arabidopsis thaliana
Database: Gene Ontology annotations
Description: A spliceosomal complex that is formed following the second splicing event and contains the spliced product, the excised intron, and three snRNPs, including U5.
Identifier: GO:0071020
Parent terms: is a spliceosomal complex
Child terms with annotated genes: U2-type post-spliceosomal complex (2)
Aspect: cellular component
Evidence codes: IBA biological aspect of ancestor

Genes annotated directly (1):
- AT3G18790 (pre-mRNA-splicing factor ISY1-like protein): part of, IBA

Further genes annotated to more specific terms (2):
- AT1G03140 (splicing factor Prp18 family protein)
- AT1G54590 (pre-mRNA-splicing factor-like protein)
